Organism: Homo sapiens
Source: Enrichr library Rare Diseases GeneRIF Gene Lists
Set type: genes associated with a disease
Resource: https://www.ncbi.nlm.nih.gov/gene/about-generif

Genes (19):
GSTM1, TECTA, DFNB33, USH2A, GJB2, MT-TS1, SLC26A4, NR4A2, STRC, GJB6, CDH23, GJD2, DFNB13, OTOF, GJB3, TMC1, CLDN14, GSTT1, MYO7A

Set: DFNB1
